Organism: Mus musculus
Source: PANTHER Pathway, Enrichment Map gene sets
Note: members projected from human orthologs

Genes (12):
- Tyms (thymidylate synthase)
- Nme3 (NME/NM23 nucleoside diphosphate kinase 3)
- Rrm2 (ribonucleotide reductase M2)
- Nme2 (NME/NM23 nucleoside diphosphate kinase 2)
- Rrm2b (ribonucleotide reductase M2 B (TP53 inducible))
- Adat2 (adenosine deaminase, tRNA-specific 2)
- Rrm1 (ribonucleotide reductase M1)
- Dut (deoxyuridine triphosphatase)
- Nme4 (NME/NM23 nucleoside diphosphate kinase 4)
- Nme1 (NME/NM23 nucleoside diphosphate kinase 1)
- Dscaml1 (DS cell adhesion molecule like 1)
- Dtymk (deoxythymidylate kinase)

Pathway: De novo pyrimidine deoxyribonucleotide biosynthesis
Identifier: P02739
